# Aurora-compound 1

Organism: Homo sapiens
Source: Probes & Drugs

Targets (5):
- LRRK2 (leucine rich repeat kinase 2): inhibitor; biochemical pActivity 7.52
- AURKC (aurora kinase C): inhibitor; biochemical pActivity 7.61
- AURKA (aurora kinase A): inhibitor; biochemical pActivity 8.25
- DCLK1 (doublecortin like kinase 1): biochemical pActivity 6.96
- AURKB (aurora kinase B): inhibitor; biochemical pActivity 7.74
